autolysosome
Xenopus laevis, Gene Ontology annotations

A type of secondary lysosome in which a primary lysosome has fused with the outer membrane of an autophagosome or amphisome. It is involved in the second step of autophagy in which it degrades contents with acidic lysosomal hydrolases.

Identifier: GO:0044754
Synonyms: AVd; degrading autophagic vacuole
Parent terms: is a secondary lysosome
Child terms with annotated genes: autolysosome membrane (4)
Aspect: cellular component
Evidence codes: IEA electronic annotation

Genes annotated directly (1):
- ncoa4.S (nuclear receptor coactivator 4 S homeolog): located in, IEA

Further genes annotated to more specific terms (4):
rab39b.L, rab39b.S, rab30.L, rab30.S
